Organism: Rattus norvegicus
Source: Alliance of Genome Resources disease annotations
Evidence codes: IEA electronic annotation; IEP expression pattern

Associated genes (13):
- Cyp1a1 (cytochrome P450, family 1, subfamily a, polypeptide 1): implicated via orthology, IEA based on CYP1A1 (Hsa)
- Eif4a3 (eukaryotic translation initiation factor 4A3): implicated via orthology, IEA based on EIF4A3 (Hsa)
- Fkbp8 (FKBP prolyl isomerase 8): implicated via orthology, IEA based on Fkbp8 (Mmu)
- Flnb (filamin B): implicated via orthology, IEA based on FLNB (Hsa)
- Fras1 (Fraser extracellular matrix complex subunit 1): implicated via orthology, IEA based on Fras1 (Mmu)
- Gli3 (GLI family zinc finger 3): marker, IEP PMID:19925654
- Grip1 (glutamate receptor interacting protein 1): implicated via orthology, IEA based on Grip1 (Mmu)
- Hoxd12 (homeo box D12): implicated via orthology, IEA based on HOXD12 (Hsa)
- Hoxd13 (homeo box D13): implicated via orthology, IEA based on HOXD13 (Hsa)
- Pitx1 (paired-like homeodomain 1): implicated via orthology, IEA based on PITX1 (Hsa), Pitx1 (Mmu)
- Ret (ret proto-oncogene): implicated via orthology, IEA based on Ret (Mmu)
- Tcirg1 (T-cell immune regulator 1, ATPase H+ transporting V0 subunit A3): implicated via orthology, IEA based on Tcirg1 (Mmu)
- Wnt7a (Wnt family member 7A): implicated via orthology, IEA based on WNT7A (Hsa)

Further genes annotated to more specific terms (3):
- Rbm10 (RNA binding motif protein 10)
- Dse (dermatan sulfate epimerase)
- Piezo2 (piezo-type mechanosensitive ion channel component 2)

Disease: clubfoot
A bone development disease where one or both are inclined inwards, axially rotated outwards, and pointing downwards with concomitant soft tissue abnormalities.
Identifier: DOID:11836
Synonyms: CCF; clubfeet; Congenital Clubfeet; Congenital Clubfoot; congenital clubfoot with or without deficiency of long bones and/or mirror-image polydactyly; congenital equinovarus
Parent terms: is a bone development disease; is a Talipes
Child terms with annotated genes: Ehlers-Danlos syndrome musculocontractural type 2 (1); distal arthrogryposis type 3 (1); TARP syndrome (1)
